Organism: Mus musculus
Source: MSigDB 2026.2.Mm, Mammalian Phenotype Ontology

Members (287):
Gh, Cdkn2c, Nfia, Dyrk1a, Rax, Foxc1, Atp11a, Sytl4, Capza2, Slc17a6, Cd40lg, Wwox, Disp1, Gpr101, Disc1, Zic5, Arx, Elp2, Cd247, Sox2, Men1, Napa, Scube1, Six6, Cnbp,
B9d2, Vangl2, Cacng2, Peg3, Arnt2, Ndst1, Myh10, Tuba1a, Ccdc39, Chd7, Casp9, Wdr11, Slc38a8, Phf6, Fgf8, Ncoa6, Egr1, Prl, Emx2, Ndn, Arhgap35, Zfp423, Hsf2, Ireb2, Slx4,
Adamts3, Lhx4, Pitx2, Npc1, Cep55, Slc6a3, Traf6, Trim67, Patz1, Opn4, Lats1, Tbx19, Thrb, Coro1c, Pax6, Cmip, Htt, Lep, Rnd3, Zfp521, Man2b1, Adcy1, Trh, Ghr, Dpcd,
Hsf1, Celsr2, Tshr, Grn, Cdkn1b, Xrcc6, Kl, Bbs5, Tet1, Cit, Fshr, Nkx2-1, Vac14, Atp1b2, Mtor, Casp3, Hesx1, Fuz, Bbs1, E2f5, Aspa, Tcf7l2, Hhex, Mvp, Psph,
Ucp2, Tiam1, Foxb1, Drd2, Nr5a1, Cycs, Cacnb4, Anxa1, Kif6, Pou1f1, Nbea, Atg5, Brd2, Hcar1, Psen1, Cga, Kctd13, Cul3, Msx1, Pkd1, Tub, Dkk1, Hap1, Nosip, Pitx1,
Svbp, Prnp, Dmxl2, Ift88, Shisa2, Mark2, Naa10, Ebf2, Nfix, Gli3, Serp1, Wnt4, Atxn1l, Mbd5, Zic3, Bmp4, Sox3, Slc25a20, Ssr2, Cdk4, Gsx1, Chrnb2, Esr1, Zdhhc13, Apaf1,
H13, Vax1, Ssbp3, Mboat7, Smarcc1, Intu, Otx2, Scg5, Bbs4, Agtpbp1, Otp, Mycbp2, Tph2, Neurog2, Otx1, Cfap43, Myo9a, Hsd17b3, Avp, Fgfr2, Fezf2, Sod2, Maz, Epha4, Npas3,
Ulk4, Wdfy3, Trp53bp2, Mcidas, Ubb, Scrib, Foxg1, Isl1, Cyp11b1, Gm2a, Morc2a, Fgf10, Rb1, Smg9, Ptprs, Actn4, Arl2bp, Pax8, B4galt1, Gmnc, Six1, Shh, Npat, Ctnnb1, Spag6l,
Tpst2, Ap3b1, Irs2, Pou3f2, Ift172, Ddr2, Bbs2, Rsph9, Bola2, Agtr1a, Lhx3, 4933434E20Rik, B2m, Hsd17b2, Prop1, Dhcr7, Bbs7, Smpd3, Nsmf, Tenm2, Nog, Nrp2, Ncor1, Mecom, Mkks,
Usp18, Sim1, Fkbp8, Trappc9, Atrn, Cacna2d2, Shank3, Col2a1, Hmx3, Slc20a2, Rala, Dscam, Igsf1, Fyn, Ophn1, Gal, Tle5, Pdzd8, Plxnb2, Nek1, Pax2, Lrrc4b, Uchl5, Ghrh, Hhat,
Fzd3, Kiss1r, Atcay, Hes1, Tcof1, Cir1, Mapk8ip3, Insm1, Dmd, Tpx2, Sema3f, Naglu, Col18a1, Nme7, Kifbp, Bbip1, Setd5, Agtr2, Rpgrip1l, Arsg, Dlg5, Lig4, Dhx35, Pfdn5, Sh3pxd2a,
S1pr1, Mt3, Sspo, Map1b, Tal2, Pou4f1, Celsr3, Pgap1, Chtop, Zg16, Ghrhr, Duox2

Gene list: MP_ABNORMAL_DIENCEPHALON_MORPHOLOGY
any structural anomaly of the paired caudal parts of the prosencephalon from which the thalamus, hypothalamus, epithalamus and subthalamus are derived; these regions regulate autonomic, visceral and endocrine function, and process information directed to the cerebral cortex
Exact source: MP:0000830
